# TFE3 (transcription factor binding to IGHM enhancer 3)

Organism: Homo sapiens
Source: TransmiR v3, ChIP-seq

Level 1: binding at a predicted promoter (470):
hsa-let-7a-2, hsa-let-7c, hsa-let-7e, hsa-mir-100, hsa-mir-101-2, hsa-mir-10392, hsa-mir-10393, hsa-mir-10395, hsa-mir-10396a, hsa-mir-10396b, hsa-mir-10398, hsa-mir-10400, hsa-mir-10401, hsa-mir-10522, hsa-mir-10525, hsa-mir-10526, hsa-mir-107, hsa-mir-10a, hsa-mir-11181, hsa-mir-11399, hsa-mir-11401, hsa-mir-1181, hsa-mir-1184-1, hsa-mir-1184-2, hsa-mir-1184-3,
hsa-mir-1199, hsa-mir-1205, hsa-mir-1206, hsa-mir-1207, hsa-mir-12113, hsa-mir-12114, hsa-mir-12122, hsa-mir-12124, hsa-mir-12126, hsa-mir-12128, hsa-mir-12135, hsa-mir-12136, hsa-mir-1224, hsa-mir-1225, hsa-mir-1228, hsa-mir-1233-2, hsa-mir-1234, hsa-mir-1237, hsa-mir-1238, hsa-mir-124-3, hsa-mir-1243, hsa-mir-1256, hsa-mir-1258, hsa-mir-125a, hsa-mir-125b-1,
hsa-mir-125b-2, hsa-mir-126, hsa-mir-1267, hsa-mir-1268a, hsa-mir-1275, hsa-mir-1284, hsa-mir-1289-1, hsa-mir-1290, hsa-mir-1293, hsa-mir-1294, hsa-mir-1296, hsa-mir-1301, hsa-mir-1302-10, hsa-mir-1302-3, hsa-mir-1302-5, hsa-mir-1305, hsa-mir-130a, hsa-mir-132, hsa-mir-1322, hsa-mir-135b, hsa-mir-137, hsa-mir-139, hsa-mir-141, hsa-mir-1469, hsa-mir-150,
hsa-mir-151b, hsa-mir-152, hsa-mir-153-1, hsa-mir-153-2, hsa-mir-17, hsa-mir-181a-1, hsa-mir-181b-1, hsa-mir-181c, hsa-mir-181d, hsa-mir-188, hsa-mir-18a, hsa-mir-1910, hsa-mir-193b, hsa-mir-194-1, hsa-mir-195, hsa-mir-196a-1, hsa-mir-196a-2, hsa-mir-197, hsa-mir-1976, hsa-mir-199a-1, hsa-mir-19a, hsa-mir-19b-1, hsa-mir-200c, hsa-mir-202, hsa-mir-203b,
hsa-mir-20a, hsa-mir-2117, hsa-mir-212, hsa-mir-215, hsa-mir-218-2, hsa-mir-22, hsa-mir-2467, hsa-mir-2682, hsa-mir-26a-1, hsa-mir-26b, hsa-mir-28, hsa-mir-296, hsa-mir-298, hsa-mir-3064, hsa-mir-3116-2, hsa-mir-3124, hsa-mir-3125, hsa-mir-3128, hsa-mir-3133, hsa-mir-3134, hsa-mir-3140, hsa-mir-3150b, hsa-mir-3151, hsa-mir-3155a, hsa-mir-3155b,
hsa-mir-3158-2, hsa-mir-3163, hsa-mir-3164, hsa-mir-3167, hsa-mir-3175, hsa-mir-3179-2, hsa-mir-3179-3, hsa-mir-3180-4, hsa-mir-3180-5, hsa-mir-3183, hsa-mir-3185, hsa-mir-3188, hsa-mir-3191, hsa-mir-3194, hsa-mir-3196, hsa-mir-3197, hsa-mir-3200, hsa-mir-320b-1, hsa-mir-320b-2, hsa-mir-330, hsa-mir-335, hsa-mir-33b, hsa-mir-340, hsa-mir-345, hsa-mir-34a,
hsa-mir-3529, hsa-mir-3605, hsa-mir-3609, hsa-mir-3610, hsa-mir-3615, hsa-mir-362, hsa-mir-3621, hsa-mir-3622b, hsa-mir-3648-1, hsa-mir-3648-2, hsa-mir-3658, hsa-mir-365a, hsa-mir-3663, hsa-mir-3664, hsa-mir-3666, hsa-mir-3678, hsa-mir-3679, hsa-mir-3686, hsa-mir-3714, hsa-mir-371b, hsa-mir-374a, hsa-mir-374b, hsa-mir-378d-1, hsa-mir-378i, hsa-mir-3908,
hsa-mir-3912, hsa-mir-3922, hsa-mir-3925, hsa-mir-3927, hsa-mir-3928, hsa-mir-3936, hsa-mir-3939, hsa-mir-3943, hsa-mir-421, hsa-mir-422a, hsa-mir-4251, hsa-mir-4253, hsa-mir-4256, hsa-mir-4260, hsa-mir-4267, hsa-mir-4276, hsa-mir-4294, hsa-mir-4299, hsa-mir-4304, hsa-mir-4312, hsa-mir-4316, hsa-mir-4319, hsa-mir-4323, hsa-mir-4324, hsa-mir-4325,
hsa-mir-4326, hsa-mir-4421, hsa-mir-4425, hsa-mir-4429, hsa-mir-4434, hsa-mir-4436b-1, hsa-mir-4437, hsa-mir-4440, hsa-mir-4441, hsa-mir-4443, hsa-mir-4450, hsa-mir-4451, hsa-mir-4460, hsa-mir-4465, hsa-mir-4470, hsa-mir-4473, hsa-mir-4474, hsa-mir-4478, hsa-mir-4481, hsa-mir-4483, hsa-mir-4488, hsa-mir-4492, hsa-mir-449a, hsa-mir-449b, hsa-mir-449c,
hsa-mir-4503, hsa-mir-4505, hsa-mir-4513, hsa-mir-4514, hsa-mir-4517, hsa-mir-4521, hsa-mir-4526, hsa-mir-4527, hsa-mir-4529, hsa-mir-4530, hsa-mir-4531, hsa-mir-4640, hsa-mir-4644, hsa-mir-4645, hsa-mir-4648, hsa-mir-4652, hsa-mir-4654, hsa-mir-4655, hsa-mir-4656, hsa-mir-466, hsa-mir-4666a, hsa-mir-4667, hsa-mir-4669, hsa-mir-4671, hsa-mir-4672,
hsa-mir-4681, hsa-mir-4686, hsa-mir-4695, hsa-mir-4706, hsa-mir-4712, hsa-mir-4714, hsa-mir-4716, hsa-mir-4724, hsa-mir-4726, hsa-mir-4728, hsa-mir-4729, hsa-mir-4731, hsa-mir-4734, hsa-mir-4737, hsa-mir-4739, hsa-mir-4741, hsa-mir-4746, hsa-mir-4748, hsa-mir-4753, hsa-mir-4756, hsa-mir-4758, hsa-mir-4761, hsa-mir-4764, hsa-mir-4771-2, hsa-mir-4787,
hsa-mir-4790, hsa-mir-4793, hsa-mir-4794, hsa-mir-4796, hsa-mir-4797, hsa-mir-483, hsa-mir-484, hsa-mir-486-1, hsa-mir-497, hsa-mir-4999, hsa-mir-5002, hsa-mir-5004, hsa-mir-5008, hsa-mir-5009, hsa-mir-500a, hsa-mir-500b, hsa-mir-501, hsa-mir-502, hsa-mir-5047, hsa-mir-5088, hsa-mir-5089, hsa-mir-5093, hsa-mir-5094, hsa-mir-5186, hsa-mir-5188,
hsa-mir-5190, hsa-mir-5192, hsa-mir-5194, hsa-mir-5196, hsa-mir-532, hsa-mir-545, hsa-mir-548ac, hsa-mir-548ah, hsa-mir-548ai, hsa-mir-548ap, hsa-mir-548ay, hsa-mir-548d-1, hsa-mir-548d-2, hsa-mir-548e, hsa-mir-548f-1, hsa-mir-548h-2, hsa-mir-548q, hsa-mir-548u, hsa-mir-548v, hsa-mir-548x-2, hsa-mir-548z, hsa-mir-551a, hsa-mir-556, hsa-mir-5571, hsa-mir-5584,
hsa-mir-5586, hsa-mir-561, hsa-mir-568, hsa-mir-5680, hsa-mir-5689, hsa-mir-5690, hsa-mir-5691, hsa-mir-5692c-2, hsa-mir-5697, hsa-mir-5700, hsa-mir-5703, hsa-mir-5704, hsa-mir-5707, hsa-mir-5708, hsa-mir-575, hsa-mir-5787, hsa-mir-581, hsa-mir-582, hsa-mir-585, hsa-mir-589, hsa-mir-592, hsa-mir-595, hsa-mir-603, hsa-mir-604, hsa-mir-605,
hsa-mir-6068, hsa-mir-6069, hsa-mir-607, hsa-mir-6073, hsa-mir-6080, hsa-mir-6083, hsa-mir-612, hsa-mir-6129, hsa-mir-6132, hsa-mir-615, hsa-mir-623, hsa-mir-626, hsa-mir-629, hsa-mir-632, hsa-mir-638, hsa-mir-646, hsa-mir-6500, hsa-mir-6504, hsa-mir-6506, hsa-mir-6508, hsa-mir-651, hsa-mir-6511a-4, hsa-mir-6511b-1, hsa-mir-6512, hsa-mir-660,
hsa-mir-661, hsa-mir-6716, hsa-mir-6724-1, hsa-mir-6724-2, hsa-mir-6724-3, hsa-mir-6724-4, hsa-mir-6730, hsa-mir-6731, hsa-mir-6737, hsa-mir-6740, hsa-mir-675, hsa-mir-6756, hsa-mir-6757, hsa-mir-6762, hsa-mir-6771, hsa-mir-6772, hsa-mir-6773, hsa-mir-6774, hsa-mir-6775, hsa-mir-6777, hsa-mir-6784, hsa-mir-6785, hsa-mir-6787, hsa-mir-6788, hsa-mir-6791,
hsa-mir-6793, hsa-mir-6796, hsa-mir-6797, hsa-mir-6810, hsa-mir-6813, hsa-mir-6814, hsa-mir-6818, hsa-mir-6823, hsa-mir-6826, hsa-mir-6828, hsa-mir-6829, hsa-mir-6842, hsa-mir-6845, hsa-mir-6846, hsa-mir-6852, hsa-mir-6853, hsa-mir-6854, hsa-mir-6859-2, hsa-mir-6860, hsa-mir-6861, hsa-mir-6867, hsa-mir-6870, hsa-mir-6871, hsa-mir-6872, hsa-mir-6878,
hsa-mir-6880, hsa-mir-6881, hsa-mir-6883, hsa-mir-6887, hsa-mir-6889, hsa-mir-6892, hsa-mir-6894, hsa-mir-6895, hsa-mir-7-3, hsa-mir-7109, hsa-mir-7151, hsa-mir-7152, hsa-mir-7153, hsa-mir-7155, hsa-mir-759, hsa-mir-760, hsa-mir-769, hsa-mir-7706, hsa-mir-7844, hsa-mir-7854, hsa-mir-7855, hsa-mir-7973-2, hsa-mir-7977, hsa-mir-8065, hsa-mir-8067,
hsa-mir-8070, hsa-mir-8079, hsa-mir-8082, hsa-mir-9-2, hsa-mir-9-3, hsa-mir-922, hsa-mir-92a-1, hsa-mir-92b, hsa-mir-938, hsa-mir-942, hsa-mir-944, hsa-mir-9898, hsa-mir-9899, hsa-mir-9900, hsa-mir-9902-1, hsa-mir-9902-2, hsa-mir-9903, hsa-mir-9986, hsa-mir-99a, hsa-mir-99b

Level 2: binding at a promoter supported by high-throughput data (248):
hsa-mir-7976, hsa-mir-6848, hsa-mir-569, hsa-mir-616, hsa-mir-4485, hsa-mir-5001, hsa-mir-455, hsa-mir-499a, hsa-mir-4663, hsa-mir-608, hsa-mir-4504, hsa-mir-3671, hsa-mir-3146, hsa-mir-3170, hsa-mir-2861, hsa-mir-6849, hsa-mir-548aa-2, hsa-mir-3135a, hsa-mir-378d-2, hsa-mir-876, hsa-mir-1253, hsa-mir-3960, hsa-mir-151a, hsa-mir-6800, hsa-mir-548n,
hsa-mir-3179-4, hsa-mir-6874, hsa-mir-1268b, hsa-mir-3179-1, hsa-mir-1282, hsa-mir-8086, hsa-mir-4709, hsa-mir-93, hsa-mir-3684, hsa-mir-4664, hsa-mir-3654, hsa-mir-3914-2, hsa-mir-4687, hsa-mir-4320, hsa-mir-186, hsa-mir-4721, hsa-mir-6084, hsa-mir-6879, hsa-mir-4458, hsa-mir-6808, hsa-mir-548ar, hsa-mir-3917, hsa-mir-4447, hsa-mir-1180, hsa-mir-6125,
hsa-mir-378g, hsa-mir-6864, hsa-mir-3126, hsa-mir-1286, hsa-mir-6825, hsa-mir-634, hsa-mir-583, hsa-mir-939, hsa-mir-4775, hsa-mir-29b-2, hsa-mir-375, hsa-mir-6822, hsa-mir-4750, hsa-mir-5187, hsa-mir-4639, hsa-mir-4519, hsa-mir-203a, hsa-mir-191, hsa-mir-1254-1, hsa-mir-548al, hsa-mir-103a-1, hsa-mir-3127, hsa-mir-578, hsa-mir-600, hsa-mir-4688,
hsa-mir-6781, hsa-mir-6515, hsa-mir-4637, hsa-mir-621, hsa-mir-3122, hsa-mir-101-1, hsa-mir-6866, hsa-mir-26a-2, hsa-mir-3680-1, hsa-mir-339, hsa-mir-148a, hsa-mir-873, hsa-mir-6838, hsa-mir-620, hsa-mir-4784, hsa-mir-548b, hsa-mir-192, hsa-mir-3115, hsa-mir-1273c, hsa-mir-548bb, hsa-mir-33a, hsa-mir-5692b, hsa-mir-3121, hsa-mir-6789, hsa-mir-324,
hsa-mir-3139, hsa-mir-3614, hsa-mir-5010, hsa-mir-6745, hsa-mir-4457, hsa-mir-548s, hsa-mir-30d, hsa-mir-196b, hsa-mir-1227, hsa-mir-6511b-2, hsa-mir-1200, hsa-mir-4444-1, hsa-mir-6824, hsa-mir-554, hsa-mir-1262, hsa-mir-4768, hsa-mir-183, hsa-mir-6794, hsa-mir-182, hsa-mir-4307, hsa-mir-3651, hsa-mir-1204, hsa-mir-6760, hsa-mir-4448, hsa-mir-30b,
hsa-mir-4308, hsa-mir-576, hsa-mir-7106, hsa-mir-6758, hsa-mir-664a, hsa-mir-4723, hsa-mir-25, hsa-mir-3929, hsa-mir-3189, hsa-mir-6513, hsa-mir-147b, hsa-mir-550a-2, hsa-mir-6893, hsa-mir-1303, hsa-let-7i, hsa-mir-6075, hsa-mir-7111, hsa-mir-4315-2, hsa-mir-6739, hsa-mir-648, hsa-mir-664b, hsa-mir-555, hsa-mir-365b, hsa-mir-4725, hsa-mir-4766,
hsa-let-7d, hsa-mir-4489, hsa-mir-611, hsa-mir-4296, hsa-mir-4287, hsa-let-7a-1, hsa-mir-6862-1, hsa-mir-6778, hsa-mir-4774, hsa-mir-6831, hsa-mir-647, hsa-mir-1273d, hsa-mir-6859-3, hsa-mir-4259, hsa-mir-6769a, hsa-mir-3153, hsa-mir-6780b, hsa-mir-4722, hsa-mir-6817, hsa-mir-6719, hsa-mir-3150a, hsa-mir-7161, hsa-mir-3940, hsa-mir-140, hsa-mir-6798,
hsa-mir-3177, hsa-mir-762, hsa-mir-548o-2, hsa-mir-4512, hsa-mir-4506, hsa-mir-3613, hsa-mir-548aw, hsa-mir-550a-1, hsa-mir-21, hsa-mir-6865, hsa-mir-29c, hsa-mir-8085, hsa-mir-6827, hsa-mir-4424, hsa-mir-4698, hsa-mir-4798, hsa-mir-1226, hsa-mir-106b, hsa-mir-187, hsa-mir-628, hsa-mir-8072, hsa-mir-558, hsa-mir-6875, hsa-mir-4727, hsa-mir-4745,
hsa-mir-6843, hsa-mir-8077, hsa-mir-6741, hsa-mir-6882, hsa-mir-6748, hsa-mir-425, hsa-mir-6847, hsa-mir-1914, hsa-mir-361, hsa-mir-544b, hsa-mir-6856, hsa-mir-4647, hsa-mir-194-2, hsa-let-7f-1, hsa-mir-3137, hsa-mir-4685, hsa-mir-4744, hsa-mir-3909, hsa-mir-548f-3, hsa-mir-6862-2, hsa-mir-15a, hsa-mir-4500, hsa-mir-148b, hsa-mir-1909, hsa-mir-933,
hsa-mir-4738, hsa-mir-7843, hsa-mir-1244-1, hsa-mir-383, hsa-mir-2909, hsa-mir-1285-1, hsa-mir-6759, hsa-mir-6844, hsa-mir-1278, hsa-mir-548at, hsa-mir-591, hsa-mir-625, hsa-mir-16-1, hsa-mir-5581, hsa-mir-96, hsa-mir-4535, hsa-mir-4274, hsa-mir-138-1, hsa-mir-1281, hsa-mir-193a, hsa-mir-6769b, hsa-mir-6516, hsa-mir-5000
